microRNA set: chr1 121185891 121201322
Species: Rattus norvegicus
Database: miEAA, miRBase Cluster precursor

microRNAs (3):
- rno-mir-344b-3
- rno-mir-344b-1
- rno-mir-344b-2
